chr1 7400802 7423607
Arabidopsis thaliana, miEAA, miRBase Cluster precursor

microRNAs (3):
ath-MIR781a ath-MIR781b ath-MIR5999
